p53 signaling pathway
Danio rerio, FishEnrichr library KEGG 2019

Set type: genes taking part in a curated pathway

Genes (77):
- adgrb1a (adhesion G protein-coupled receptor B1a)
- aifm2 (AIF family member 2, ferroptosis suppressor)
- apaf1 (apoptotic peptidase activating factor 1)
- atm (ATM serine/threonine kinase)
- atr (ATR checkpoint kinase)
- baxa (BCL2 associated X, apoptosis regulator a)
- bcl2a (BCL2 apoptosis regulator a)
- bcl2b (BCL2 apoptosis regulator b)
- bcl2l1 (BCL2 like 1)
- bida (BH3 interacting domain death agonist)
- casp10 (caspase 10, apoptosis-related cysteine peptidase)
- casp3a (caspase 3, apoptosis-related cysteine peptidase a)
- casp3b (caspase 3, apoptosis-related cysteine peptidase b)
- casp8 (caspase 8, apoptosis-related cysteine peptidase)
- casp9 (caspase 9, apoptosis-related cysteine peptidase)
- ccnb1 (cyclin B1)
- ccnb1l (cyclin B1, like)
- ccnb2 (cyclin B2)
- ccnd1 (cyclin D1)
- ccnd2a (cyclin D2, a)
- ccne1 (cyclin E1)
- ccne2 (cyclin E2)
- ccng1 (cyclin G1)
- ccng2 (cyclin G2)
- cd82a (CD82 molecule a)
- cd82b (CD82 molecule b)
- cdk1 (cyclin dependent kinase 1)
- cdk2 (cyclin dependent kinase 2)
- cdk21 (cyclin-dependent kinase 21)
- cdk4 (cyclin dependent kinase 4)
- cdk6 (cyclin dependent kinase 6)
- cdkn1a (cyclin dependent kinase inhibitor 1A)
- chek1 (checkpoint kinase 1)
- chek2 (checkpoint kinase 2)
- cop1 (COP1 E3 ubiquitin ligase)
- cycsb (cytochrome c, somatic b)
- ddb2 (damage specific DNA binding protein 2)
- ei24 (EI24 autophagy associated transmembrane protein)
- fas (Fas cell surface death receptor)
- gadd45aa (growth arrest and DNA damage inducible alpha a)
- gadd45ab (growth arrest and DNA damage inducible alpha b)
- gadd45ba (growth arrest and DNA damage inducible beta a)
- gadd45bb (growth arrest and DNA damage inducible beta b)
- gadd45ga (growth arrest and DNA damage inducible gamma a)
- gorab (golgin, RAB6 interacting)
- gtse1 (G2 and S-phase expressed 1)
- igf1 (insulin like growth factor 1)
- igfbp3 (insulin like growth factor binding protein 3)
- mdm2 (MDM2 proto-oncogene)
- mdm4 (MDM4 regulator of p53)
- perp (p53 apoptosis effector related to pmp22)
- pidd1 (p53-induced death domain protein 1)
- pmaip1 (phorbol-12-myristate-13-acetate-induced protein 1)
- ppm1da (protein phosphatase, Mg2+/Mn2+ dependent, 1Da)
- ppm1db (protein phosphatase, Mg2+/Mn2+ dependent, 1Db)
- ptena (phosphatase and tensin homolog A)
- ptenb (phosphatase and tensin homolog B)
- rchy1 (ring finger and CHY zinc finger domain containing 1)
- rprma (reprimo, TP53 dependent G2 arrest mediator candidate a)
- rrm2 (ribonucleotide reductase M2 polypeptide)
- rrm2b (ribonucleotide reductase M2 b)
- serpine1 (serpin peptidase inhibitor, clade E (nexin, plasminogen activator inhibitor type 1), member 1)
- sesn1 (sestrin 1)
- sesn2 (sestrin 2)
- sesn3 (sestrin 3)
- sesn4 (sestrin 4)
- shisa10.1 (shisa family member 10, tandem duplicate 1)
- siah1 (siah E3 ubiquitin protein ligase 1)
- siva1 (SIVA1, apoptosis-inducing factor)
- steap3 (STEAP family member 3, metalloreductase)
- thbs1b (thrombospondin 1b)
- tp53 (tumor protein p53)
- tp53i3 (tumor protein p53 inducible protein 3)
- tp73 (tumor protein p73)
- tsc2 (TSC complex subunit 2)
- zgc:153993 (zgc:153993)
- zmat3 (zinc finger, matrin-type 3)
